Organism: Homo sapiens
Source: Harmonizome dataset GAD Gene-Disease Associations
Set type: disease
Association: gene-disease associations curated from genetic association studies
Measurement: genetic association by data aggregation from genome-wide association and other genetic association studies

Genes (22):
- AANAT (aralkylamine N-acetyltransferase)
- BHLHE40 (basic helix-loop-helix family member e40)
- BHLHE41 (basic helix-loop-helix family member e41)
- BMAL1 (basic helix-loop-helix ARNT like 1)
- BMAL2 (basic helix-loop-helix ARNT like 2)
- CLOCK (clock circadian regulator)
- COMT (catechol-O-methyltransferase)
- CRY1 (cryptochrome circadian regulator 1)
- CRY2 (cryptochrome circadian regulator 2)
- CSNK1E (casein kinase 1 epsilon)
- DBP (D-box binding PAR bZIP transcription factor)
- HCRT (hypocretin neuropeptide precursor)
- NFIL3 (nuclear factor, interleukin 3 regulated)
- NPAS2 (neuronal PAS domain protein 2)
- NR1D1 (nuclear receptor subfamily 1 group D member 1)
- PER1 (period circadian regulator 1)
- PER2 (period circadian regulator 2)
- PER3 (period circadian regulator 3)
- RORA (RAR related orphan receptor A)
- SLC6A4 (solute carrier family 6 member 4)
- TIMELESS (timeless circadian regulator)
- TIPIN (TIMELESS interacting protein)

Gene list: sleep disorders
